Organism: Drosophila melanogaster
Source: Alliance of Genome Resources disease annotations
Evidence codes: IEA electronic annotation

Associated genes (2):
- GC (gamma-glutamyl carboxylase): marker via orthology, IEA based on Ggcx (Rno)
- hts (hu li tai shao): marker via orthology, IEA based on Add3 (Rno)

Further genes annotated to more specific terms (31):
Aprt, CAH1, Cat, cd, CG10211, CG10939, CG10947, ClC-c, cysu, Mal-A1, Mal-A2, Mal-A3, Mal-A4, Mal-A5, Mal-A6, Mal-A7, Mal-A8, Mal-B1, Mal-B2, Nhe2, Ocrl, Prestin, Pvr, Pxt, sbm,
Tehao, Tl, Toll-9, Tollo, Tsf2, yki

Disease: urolithiasis
A urinary system disease that is characterized by the formation of stony concretions in the bladder or urinary tract.
Identifier: DOID:0080653
Synonyms: urinary lithiasis
Parent terms: is a urinary system disease
Child terms with annotated genes: adenine phosphoribosyltransferase deficiency (1); nephrolithiasis (17); Urinary Calculi (1); cystinuria (12)
